# Extravasation of Diagnostic and Therapeutic Materials

Organism: Homo sapiens
Source: Rat Genome Database disease ontology annotations
Evidence codes: EXP inferred from experiment

The escape of diagnostic or therapeutic material from the vessel into which it is introduced into the surrounding tissue or body cavity.

Genes annotated directly (7):
- BDKRB2 (bradykinin receptor B2): EXP from CTD PMID:9622145
- KNG1 (kininogen 1): EXP from CTD PMID:9622145
- HRH1 (histamine receptor H1): EXP from CTD PMID:32061592
- AMN (amnion associated transmembrane protein): EXP from CTD PMID:17698245
- IL1RN (interleukin 1 receptor antagonist): EXP from CTD PMID:7706905
- NR1H4 (nuclear receptor subfamily 1 group H member 4): EXP from CTD PMID:22135065
- TAC1 (tachykinin precursor 1): EXP from CTD PMID:8938667

Identifier: DOID:9008511
Synonyms: Contrast Media Extravasation; Extravasation of Contrast Media; Extravasation of Diagnostic, Therapeutic Materials
Parent terms: is a Wounds and Injuries; is a Pathologic Processes
